# Leukemia, Myeloid

Organism: Homo sapiens
Source: Harmonizome dataset CTD Gene-Disease Associations
Set type: disease
Association: gene-disease associations by manual literature curation
Measurement: association by literature curation

Genes (66):
PRDX2, VEGFA, RAD21, AGO2, KMT2A, MECOM, HDAC2, SMC3, TOP2B, SETBP1, STAG2, SMC1A, NQO1, SPI1, KMT2E, BAX, CDKN2A, CASP3, CCNB1, CDKN1A, BCL2, H2AX, BCL2L1, CASP8, INPP1,
ID2, CDK1, TNFRSF10B, TP53, ENC1, PARP1, MYC, DUSP2, CDKN1C, COL1A1, PTEN, OGG1, CASP6, TERT, TFPI, H1-2, XRCC5, CCND3, CDK2, BAK1, ATF3, DUSP4, DOK4, JUN, KPNA2,
BTG2, CST3, CD44, S100A10, RGL1, GABARAPL3, HSPA6, BORA, MT1X, TBC1D4, DNMT3A, TENT5C, NCF2, CCDC198, GADD45A, GSTP1

Link: http://ctdbase.org/detail.go?type=disease&acc=MESH:D007951
